# action potential initiation

Organism: Sus scrofa
Source: Gene Ontology annotations
Aspect: biological process
Evidence codes: IEA electronic annotation

The initiating cycle of an action potential. In vertebrate neurons this typically occurs at an axon hillock. Not all initiated axon potentials propagate.

Genes annotated directly (1):
- SCN11A (sodium voltage-gated channel alpha subunit 11): involved in, IEA

Identifier: GO:0099610
Synonyms: action potential firing; action potential triggering
Parent terms: is a action potential
